# Spinocerebellar ataxia type 45

Organism: Homo sapiens
Source: Orphanet rare diseases and associated genes

A rare autosomal dominant cerebellar ataxia characterized by slowly progressive late-onset gait and limb ataxia, dysarthria, and variable nystagmus. Brain imaging reveals cerebellar atrophy.

Associated genes (1):
- FAT2 (FAT atypical cadherin 2): disease-causing germline mutation(s), PMID:29053796

Identifier: ORPHA:589527
Parent terms: is a Autosomal dominant cerebellar ataxia type III
